# BIRC3

Organism: Homo sapiens
Source: Harmonizome dataset Pathway Commons Protein-Protein Interactions
Set type: interacting protein
Association: protein-protein associations from low-throughput or high-throughput protein-protein interaction data
Measurement: association by data aggregation

baculoviral IAP repeat containing 3. This gene encodes a member of the IAP family of proteins that inhibit apoptosis by binding to tumor necrosis factor receptor-associated factors TRAF1 and TRAF2, probably by interfering with activation of ICE-like proteases. The encoded protein inhibits apoptosis induced by serum deprivation but does not affect apoptosis resulting from exposure to menadione, a potent inducer of free radicals. It contains 3 baculovirus IAP repeats and a ring finger domain. Transcript variants encoding the same isoform have been identified. [provided by RefSeq, Aug 2011] (NCBI Entrez Gene Database, 330)

Genes (106):
- FADD (Fas associated via death domain)
- USP7 (ubiquitin specific peptidase 7)
- TAB2 (TGF-beta activated kinase 1 (MAP3K7) binding protein 2)
- RIPK1 (receptor interacting serine/threonine kinase 1)
- EP300 (EP300 lysine acetyltransferase)
- TRIM32 (tripartite motif containing 32)
- NFKB1 (nuclear factor kappa B subunit 1)
- RAF1 (Raf-1 proto-oncogene, serine/threonine kinase)
- TP73 (tumor protein p73)
- EGFR (epidermal growth factor receptor)
- DCAF7 (DDB1 and CUL4 associated factor 7)
- WDR1 (WD repeat domain 1)
- SEPTIN4 (septin 4)
- CD14 (CD14 molecule)
- IKBKG (inhibitor of nuclear factor kappa B kinase regulatory subunit gamma)
- TICAM2 (TIR domain containing adaptor molecule 2)
- LY96 (lymphocyte antigen 96)
- RIPK2 (receptor interacting serine/threonine kinase 2)
- SKIC8 (SKI8 subunit of superkiller complex)
- DAB2IP (DAB2 interacting protein)
- BIRC5 (baculoviral IAP repeat containing 5)
- CYFIP2 (cytoplasmic FMR1 interacting protein 2)
- TANK (TRAF family member associated NFKB activator)
- HTRA2 (HtrA serine peptidase 2)
- UBA1 (ubiquitin like modifier activating enzyme 1)
- SUMO1 (small ubiquitin like modifier 1)
- BID (BH3 interacting domain death agonist)
- UBE2N (ubiquitin conjugating enzyme E2 N)
- UBXN1 (UBX domain protein 1)
- RPS27A (ribosomal protein S27a)
- CASP9 (caspase 9)
- USP19 (ubiquitin specific peptidase 19)
- MAP2K7 (mitogen-activated protein kinase kinase 7)
- WDR82 (WD repeat domain 82)
- UBE2Q2 (ubiquitin conjugating enzyme E2 Q2)
- SMPD3 (sphingomyelin phosphodiesterase 3)
- CASP2 (caspase 2)
- TGFB1 (transforming growth factor beta 1)
- XIAP (X-linked inhibitor of apoptosis)
- GSK3B (glycogen synthase kinase 3 beta)
- TGFB3 (transforming growth factor beta 3)
- FAS (Fas cell surface death receptor)
- CASP7 (caspase 7)
- SPHK1 (sphingosine kinase 1)
- TRAF3 (TNF receptor associated factor 3)
- CFLAR (CASP8 and FADD like apoptosis regulator)
- RBCK1 (RANBP2-type and C3HC4-type zinc finger containing 1)
- TGFBR2 (transforming growth factor beta receptor 2)
- DZIP3 (DAZ interacting zinc finger protein 3)
- TNF (tumor necrosis factor)
- RIPK4 (receptor interacting serine/threonine kinase 4)
- STRAP (serine/threonine kinase receptor associated protein)
- TRAF2 (TNF receptor associated factor 2)
- SNX7 (sorting nexin 7)
- TNFRSF1A (TNF receptor superfamily member 1A)
- MAP3K7 (mitogen-activated protein kinase kinase kinase 7)
- TICAM1 (TIR domain containing adaptor molecule 1)
- TRAF6 (TNF receptor associated factor 6)
- RNF31 (ring finger protein 31)
- UBE2D1 (ubiquitin conjugating enzyme E2 D1)
- TLR4 (toll like receptor 4)
- COMMD1 (copper metabolism domain containing 1)
- FASLG (Fas ligand)
- APAF1 (apoptotic peptidase activating factor 1)
- MBTPS1 (membrane bound transcription factor peptidase, site 1)
- DIABLO (diablo IAP-binding mitochondrial protein)
- USP15 (ubiquitin specific peptidase 15)
- TRADD (TNFRSF1A associated via death domain)
- TNFAIP3 (TNF alpha induced protein 3)
- UBC (ubiquitin C)
- USP9X (ubiquitin specific peptidase 9 X-linked)
- TP53 (tumor protein p53)
- TLR3 (toll like receptor 3)
- OTUB1 (OTU deubiquitinase, ubiquitin aldehyde binding 1)
- TGFBR1 (transforming growth factor beta receptor 1)
- UBE2D3 (ubiquitin conjugating enzyme E2 D3)
- BIRC2 (baculoviral IAP repeat containing 2)
- NOD1 (nucleotide binding oligomerization domain containing 1)
- MAVS (mitochondrial antiviral signaling protein)
- CASP3 (caspase 3)
- CD40LG (CD40 ligand)
- MAP4K4 (mitogen-activated protein kinase kinase kinase kinase 4)
- CASP1 (caspase 1)
- NOD2 (nucleotide binding oligomerization domain containing 2)
- UBE2I (ubiquitin conjugating enzyme E2 I)
- IKBKB (inhibitor of nuclear factor kappa B kinase subunit beta)
- RCHY1 (ring finger and CHY zinc finger domain containing 1)
- TBK1 (TANK binding kinase 1)
- E2F1 (E2F transcription factor 1)
- UBE2D2 (ubiquitin conjugating enzyme E2 D2)
- RIPK3 (receptor interacting serine/threonine kinase 3)
- TAB1 (TGF-beta activated kinase 1 (MAP3K7) binding protein 1)
- IKBKE (inhibitor of nuclear factor kappa B kinase subunit epsilon)
- MAP3K14 (mitogen-activated protein kinase kinase kinase 14)
- SMAD7 (SMAD family member 7)
- XAF1 (XIAP associated factor 1)
- SMPD1 (sphingomyelin phosphodiesterase 1)
- CASP8 (caspase 8)
- PACS2 (phosphofurin acidic cluster sorting protein 2)
- TRAF1 (TNF receptor associated factor 1)
- UBE2L3 (ubiquitin conjugating enzyme E2 L3)
- BCL10 (BCL10 immune signaling adaptor)
- GOLGA3 (golgin A3)
- IRF1 (interferon regulatory factor 1)
- UBE2V1 (ubiquitin conjugating enzyme E2 V1)
- UBR4 (ubiquitin protein ligase E3 component n-recognin 4)

Link: http://www.ncbi.nlm.nih.gov/gene/330
